Organism: Homo sapiens
Source: Harmonizome dataset GeneRIF Biological Term Annotations
Set type: biological term
Association: gene-biological term associations from literature-supported statements describing functions of genes
Measurement: association by literature curation

Genes (22):
ADIPOQ, ADIPOR1, AGER, CCND1, CD36, CDKN1A, CDKN1B, CISD1, CYP2C8, EDN1, GYS1, IGFBP3, JUN, LANCL2, PPARG, PPARGC1A, PTPRD, RBP4, SLC2A5, TERT, TNFRSF11B, TP53

Gene list: pioglitazone
A member of the class of thiazolidenediones that is 1,3-thiazolidine-2,4-dione substituted by a benzyl group at position 5 which in turn is substituted by a 2-(5-ethylpyridin-2-yl)ethoxy group at position 4 of the phenyl ring. It exhibits hypoglycemic activity. (Chemical Entities of Biological Interest Ontology, CHEBI_8228)
